GO term: TAP complex
Species: Homo sapiens
Database: Gene Ontology annotations
Description: A heterodimer composed of the subunits TAP1 and TAP2 (transporter associated with antigen presentation). Functions in the transport of antigenic peptides from the cytosol to the lumen of the endoplasmic reticulum.
Identifier: GO:0042825
Synonyms: transporter associated with antigen presentation
Parent terms: is a membrane protein complex; is a endoplasmic reticulum protein-containing complex; part of MHC class I peptide loading complex
Aspect: cellular component
Evidence codes: IDA direct assay; IEA electronic annotation; IPI physical interaction

Genes annotated directly (2):
- TAP2 (transporter 2, ATP binding cassette subfamily B member): part of, IDA PMID:15518576; IDA PMID:17947644; IPI PMID:38805290; IEA
- TAP1 (transporter 1, ATP binding cassette subfamily B member): part of, IDA PMID:11133832; IDA PMID:15518576; IDA PMID:17947644; IPI PMID:38805290
